GO term: cohesin complex
Species: Candida parapsilosis CDC317
Database: Gene Ontology annotations
Description: A protein complex that is required for sister chromatid cohesion in eukaryotes. The cohesin complex forms a molecular ring complex, and is composed of structural maintenance of chromosomes (SMC) and kleisin proteins. For example, in yeast, the complex is composed of the SMC proteins Smc1p and Smc3p, and the kleisin protein Scc1p. In vertebrates, the complex is composed of the SMC1 (SMC1A or SMC1B) and SMC3 heterodimer attached via their hinge domains to a kleisin (RAD21, REC8 or RAD21L) which links them, and one STAG protein (STAG1, STAG2 or STAG3).
Identifier: GO:0008278
Synonyms: SMC/kleisin ring complex
Parent terms: is a protein-containing complex; part of chromosome
Aspect: cellular component
Evidence codes: IEA electronic annotation

Genes annotated directly (2):
- SMC1 (cohesin subunit): part of, IEA
- MCD1 (kleisin alpha): part of, IEA
